GOT1 (Saccharomyces cerevisiae): relations recorded in curated interaction databases

GOT1 interacts with ARF1 (IntAct/BioGRID) [PMID 18467557]; NAB2 (BioGRID) [PMID 19840948]; ORM2 (IntAct) [PMID 28183979]; SSH1 (IntAct/BioGRID) [PMID 18467557].